# congenital disorder of glycosylation, type IIaa

Organism: Homo sapiens
Source: GenCC gene-disease validity submissions

Genes (1):
- STX5 (syntaxin 5): limited (autosomal recessive, Ambry Genetics)

Identifier: MONDO:0957540
